# IA-LM

Organism: Homo sapiens
Source: Harmonizome dataset GDSC Cell Line Gene Expression Profiles
Set type: cell line
Association: gene-cell line associations by differential expression of gene across cell lines
Measurement: gene expression by microarray

A immortal human cell line cell that has the characteristics: Japanese lung large cell carcinoma (Cell Line Ontology, CLO_0050075)

High expression (139):
LRP6, IPO8, WNK1, NECAP2, DDX47, CMAS, ANKLE2, ECD, RECQL, CREBL2, YARS2, ZNF268, EXOC2, WBP11, ZNF140, ERGIC2, LTBR, SUSD5, PALS1, ELK3, COPS7A, EMG1, SRSF9, CILK1, MBIP,
NECAP1, PCDHGA3, TNFRSF1A, GABARAPL1, PCDHA2, TEAD4, STRAP, RNF11, HSPA4, SLC9D1, SNX6, ABCC9, CAVIN2, ADIPOR2, TMEM43, SCFD1, LPCAT3, LOX, SERBP1, PEX19, AP4S1, MMP9, ACAD8, AATF, IK,
XIAP, MAN2A1, SS18, SYNE1, MED21, PCDHB3, ACP6, IPO5, PLEC, PEX5, GNGT2, YBX3, SMURF2, PIK3C3, ZNF384, TULP3, FAM90A1, RIOK2, PCDHB11, OGFRL1, C2CD5, ARL6IP5, DST, STRN3, SERINC1,
DNAJC16, TMOD3, CDKN1B, PLA2G4C, ZFYVE21, KISS1, YIPF3, PRORP, KCNQ3, AP2B1, HSP90AB1, NCSTN, ESM1, MAP4K5, BAG2, TAF7, ZNF322P1, KLRC3, PFDN1, SEC23A, NKX2-1, CD2AP, PCDHB13, HBEGF, RBMS2,
ZNF7, ARFRP1, GOLT1B, BAG4, TMEM14B, DDB1, OR7E19P, PPP1CC, RGS10, PABPC4, GALNT10, TOR1A, DNM1L, MRPS35, RAD52, SURF2, SMAD1, CTNNA1, NRP1, GPN3, GRAMD2B, TMEM156, ZNF274, ADK, SNX24,
MNAT1, RHOF, RNF170, ZNF667, ZSCAN18, USP5, ARPC3, MRPL15, GPR176, PARD6B, GATC, RNF10, PDGFRL, ABT1

Low expression (292):
TIPRL, BMP8A, HTR2C, IDH2, CAMTA1, KLF15, HSD17B1, STARD5, ANO3, NDUFB3, NPDC1, CDKN2D, FPR3, PSPC1, CLUL1, BBOX1, MTMR4, SCGB1D2, KIR2DL5A, RIPPLY3, HTR1A, NUDT7, PTN, CDK18, FAM53B,
HHLA2, SYCP1, LRP3, DET1, KIR2DL3, LILRB1, LOC81691, PICK1, SORBS2, PCOTH, WWOX, IL9R, ASAP3, ZNF749, CDX1, PDE6G, RAP1GAP, CALML4, CSN1S1, SLC4A3, PJA1, GPR52, SH3GL3, IRAK3, EFS,
DBI, ABCB8, LGI1, SARNP, POU3F1, ALDH9A1, HLA-DQA1, PRKG2, ITGAX, AKR1C4, POPDC2, ALPK1, ATF6, RUNDC3A, CD28, SLC37A1, ITIH4, HRH2, HSD17B3, BDKRB1, SAP130, HOXC4, MAGEB1, SOD3, CYP46A1,
AMOT, EYA4, TBR1, AQP5, SCYL3, CD74, ZNF750, GRB7, FAM120C, MYL1, LIMK2, APBA2, CCP110, ADORA3, IGHG1, PVRIG, KIFC1, ATP4B, TM6SF2, MS4A4A, CACNA1E, HADH, GH1, CUTA, FBXO7,
RPE65, HRC, BLNK, HYMAI, MYOD1, SFI1, TH, CACNA2D3, LILRB5, ECH1, MRPL33, NIF3L1, KCNB1, WNT16, SLC29A3, HSD17B7, KRT35, PLPPR2, GYPE, RAB3D, SEPTIN4, RYR2, PDE1C, CLDN9, IL1RN,
LIPC, KHK, PPBPP2, PASK, TMA7, KRT12, GPM6B, PPP1R12B, GATA4, IFNA17, PXDN, PLXDC1, ACAT2, CYP2D6, LSG1, COG7, P2RX1, KIF21B, SLC15A2, HSPA12A, LGALS13, FCN2, POU2F1, SDF2L1, COMT,
TAS2R8, ABCB6, MSH5, RAX, JUND, BHMT, GGA1, ARPP21, SCN2A, SLCO3A1, MDFI, GLI1, MFNG, GRIA3, ZBTB7A, COL4A2, DCTN3, GUSB, CBX7, ATP1B4, TAF1C, LDLRAP1, CSHL1, RAPGEF3, SARM1,
ABAT, KCNE2, FAM124B, UGT2B28, VSIG4, OR2C1, CDH22, MC2R, KIF5A, RYR1, IGHMBP2, PLA2G6, ACSBG2, TRAK2, GRID2, ERI2, ACO2, FRK, FSHR, SERPINB13, ADGRG3, CD33, TECTA, EMX2, NAT2,
GFRA3, ZBTB5, BAALC, PRR5, UPK3A, GSTZ1, GABRA3, PRDM13, ACYP1, GPR31, GNG4, S1PR2, KLHL22, UQCR10, ANKEF1, HSDL2, CYP24A1, PODNL1, PRKCE, ASIC2, VAMP2, FAAH, UPK1A, TRPV5, CLEC10A,
MOS, DBT, ZIC3, KLRA1P, PIDD1, HNRNPH2, CALCRL, ITGB4, GSTM1, CASP10, GKN1, CBFB, FLCN, SPI1, ARVCF, FAHD2A, THRA, TRPM8, MS4A1, HTR6, EGFL6, FAABTP, PCYT2, DGKI, DRC11,
RPA4, MC3R, N4BP3, NRGN, SH3TC1, TCL1A, ATP2A1, ASIC1, PIK3C2B, FCGR3B, PPL, FDXR, CLC, MAGEA6, SLC27A3, FBXW10B, MBD4, FGF18, TDRD3, PER1, HCN4, SLC25A1, ATF6B, SPINK4, SFRP5,
ULK2, H3-3A, TRPC7, KCNC1, CBX6, RLN1, PSMB1, PPIL2, CARD14, CSF3R, HMGB1, ZNF132, KCNB2, TNFSF12, BMP5, TIMM13, MYOG
